Organism: Homo sapiens
Source: Harmonizome dataset Rummagene Transcription Factor Associations 2026
Set type: transcription factor
Association: gene-transcription factor associations from automated text-mining of biomedical literature
Measurement: association by text-mining

Genes (12):
- FOXO1 (forkhead box O1)
- TAF15 (TATA-box binding protein associated factor 15)
- MRTFB (myocardin related transcription factor B)
- MAML2 (mastermind like transcriptional coactivator 2)
- IL3RA (interleukin 3 receptor subunit alpha)
- TFG (trafficking from ER to golgi regulator)
- PRKCB (protein kinase C beta)
- NOTCH2 (notch receptor 2)
- PICALM (phosphatidylinositol binding clathrin assembly protein)
- VGLL2 (vestigial like family member 2)
- NUP98 (nucleoporin 98 and 96 precursor)
- ROS1 (ROS proto-oncogene 1, receptor tyrosine kinase)

Gene set: PMC11996883-jci-135-181659-s295.pdf-62-ETV5_ETV5
Study: PMC11996883
